Gene set: PMC7498599-41467 2020 18508 MOESM11 ESM.xlsx-GV RFX-Unnamed 1 RFX1
Species: Homo sapiens
Database: Enrichr library Rummagene transcription factors
Study: PMC7498599
Set type: gene sets mined from supplementary tables of open-access papers
Resource: https://rummagene.com/

Genes (1027):
AAGAB, AARSD1, AASDH, AATF, ABCB8, ABCC1, ABHD16B, ABI2, ABITRAM, ACBD7, ACD, ACOT4, ACOT9, ACTR6, ACVR1B, ACVRL1, ADPGK, AGBL2, AGL, AGPAT5, AHCYL2, AK7, AKAP10, AKAP13, AKTIP,
ALK, ALKBH5, ALLC, ALMS1, ALOX5, ALPL, AMD1, AMPD2, ANAPC1, ANAPC11, ANKEF1, ANKMY1, ANKRD29, ANKRD33B, ANKS3, ANP32A, ANP32CP, ANXA6, AOAH, AP2S1, AP3D1, AP4M1, AP5Z1, APC2, APLP1,
APLP2, APOBEC1, AQP5, ARFGAP1, ARL13B, ARL2BP, ARL4A, ARMC8, ARMCX2, ARMH1, ARPC5, ARRDC4, ART1, ASB16, ASB7, ATF4, ATG5, ATL2, ATOSA, ATP2B4, ATP5F1E, ATP5F1EP2, ATP6AP2, ATP6V1C2, ATP6V1G2,
ATP8A2, AURKAIP1, AXL, BCAT1, BFAR, BLOC1S1, BLVRB, BOD1L1, BPGM, BRAT1, BRCC3, BRI3, BRMS1, BRWD1, BTBD16, BTBD19, BTBD3, BUB1B-PAK6, C2CD2, C2CD3, CA14, CA7, CAAP1, CACUL1, CACYBP,
CADM1, CADPS, CALM2, CAMK1D, CAMK2A, CAMKMT, CARS1, CASP9, CASZ1, CATSPERD, CATSPERQ, CBLL1, CBLL2, CBX3, CCDC102A, CCDC138, CCDC142, CCDC160, CCDC170, CCDC34, CCDC42, CCDC57, CCDC60, CCDC87, CCNB2,
CCNG2, CCNO, CCS, CCT5, CD59, CDADC1, CDC14B, CDC14C, CDH20, CDH26, CDH7, CDK10, CDK17, CDK5R2, CDK9, CDKL3, CDKN2D, CDS2, CDYL, CEBPB, CEBPZ, CELF6, CENPS, CENPS-CORT, CEP120,
CEP126, CEP128, CEP162, CEP170, CEP57L1, CEP85L, CERT1, CFAP119, CFAP157, CFAP206, CFAP20DC, CFAP210, CFAP298, CFAP300, CFAP36, CFAP52, CFAP70, CFAP90, CFAP91, CFAP97D1, CFI, CFL1, CGGBP1, CHD4, CHIC2,
CHMP3, CHN1, CHRNA5, CHST2, CHST7, CIAO2B, CINP, CLCN6, CLDN11, CLDN4, CLIP1, CMC4, CNPY1, COG7, COG8, COL6A2, COPS2, COPS8, COPZ2, CPEB1, CPLX4, CPPED1, CREBZF, CRIP2, CRNKL1,
CSNK1D, CSNK1G1, CSPP1, CTSD, CXADR, CYB561, CYB561A3, CYB561D1, CYB5D1, CYTH2, CZIB, DAAM1, DAB2, DAB2IP, DCP1B, DDAH1, DDR1, DDX3X, DDX55, DENND1A, DENND4C, DEUP1, DHX40, DICER1, DIPK1A,
DIPK2A, DIS3, DIS3L2, DLEU7, DMWD, DNAAF1, DNAI4, DNAJC1, DNAJC11, DNAJC15, DNAJC16, DNAJC18, DNAJC5G, DNAJC7, DNALI1, DNMBP, DNTTIP1, DOK5, DPCD, DPH3, DPH3P1, DPP7, DPP8, DRC2, DRC3,
DRC7, DRC8, DSTN, DTNBP1, DTWD1, DTX3, DUSP18, DUSP3, DYM, DYNC2I1, DYNC2LI1, DYNLRB2, DYNLT4, DYRK1A, DYRK2, DZIP1, E2F8, EEF2KMT, EFCAB12, EFCAB14, EFHD2, EFL1, EFTUD2, EIF1, EIF4E2,
ELL2, ELL3, ELMO1, ELMOD1, ELP1, EMP1, ENDOV, ENKD1, ENO2, ENTPD7, EPS15L1, ERICH2, ETFA, EXOC3, F2, FADS2, FADS3, FAM120B, FAM135B, FAM149A, FAM167A, FAM193B, FAM86B1, FAM86B2, FAM89B,
FANCB, FANCF, FARP1, FASTKD2, FBLL1, FBXL15, FBXO36, FBXO47, FBXW11, FBXW9, FDXACB1, FECH, FGFR2, FHAD1, FHIP1A, FIG4, FKRP, FLACC1, FLOT2, FMN1, FOXH1, FOXJ1, FOXK1, FPGT, FSIP1,
FUNDC1, FUZ, FZD10, G3BP1, GAB1, GABPB1, GABRG1, GADL1, GALK2, GALNT10, GALNT16, GAPDH, GCC2, GDAP1L1, GDF6, GGTA1, GIMAP5, GJB3, GK2, GLRA1, GLS2, GLT8D1, GLUL, GMCL1, GMCL2,
GMPPB, GNAI2, GNAZ, GNG10, GNL2, GNPAT, GOLM2, GPATCH2, GRAMD2B, GREB1, GRIN2D, GRWD1, GSDMD, GTF2F1, GUCD1, GUCY1A1, HCAR1, HCN4, HDAC10, HEY2, HIC1, HIPK1, HIPK2, HMGXB4, HMX1,
HNRNPA2B1, HPS3, HPS4, HRAS, HS3ST1, HSDL1, HSDL2, HSP90B1, HSP90B2P, HSPA12A, HSPA4L, HSPB6, HSPBAP1, HSPBP1, HYAL2, ICE1, IDH2, IDS, IFI27, IFI27L1, IFI27L2, IFNAR1, IFNAR2, IFT122, IFT22,
IFT38, IFT46, IGBP1, IGBP1C, IHH, IL34, IL7, IP6K2, IPO11, IPO4, IQCE, IQCH, IQSEC1, IQUB, IRAK2, IRX5, ISL1, ISM1, ITFG1, ITFG2, ITGB8, ITPRIPL2, IZUMO1, IZUMO4, JAK1,
JAM3, JUNB, KATNAL1, KATNB1, KCNA4, KCNA5, KCNAB3, KCNB1, KCNE5, KCNJ1, KCNJ3, KDM1A, KDM5A, KGD4, KIAA1549L, KIAA1671, KIF18B, KIF21B, KIF23, KIFBP, KIFC3, KLF4, KLHDC9, KLHL10, KLHL17,
KLHL23, KMT5C, LACTBL1, LARS2, LCLAT1, LCORL, LIN54, LINS1, LMBRD1, LMNTD2, LONP1, LONRF3, LPIN2, LRRC34, LRRC46, LRRC49, LRRC55, LRRC7, LRRC71, LRRC73, LRRIQ3, LRWD1, LSM10, LSM11, LY6G5C,
LYSMD1, MAB21L1, MAFA, MAFG, MAP1A, MAP1B, MAP3K5, MAP6, MAPK15, MAPRE3, MAST3, MAST4, MATCAP2, MAU2, MB, MB21D2, MBD4, MCAT, MCM7, MCPH1, MDH1B, MEAF6, MEAK7, MED14, MED18,
MED27, MED31, METTL17, MGAT2, MIB2, MICOS13, MICU3, MID1IP1, MIER1, MIPEP, MKRN3, MKS1, MLEC, MLKL, MMACHC, MMP15, MOB3A, MOK, MOSPD2, MOV10L1, MPC1, MPP3, MRPL10, MRPL20, MRPL28,
MRPL44, MRPL58, MRPS21, MS4A10, MTCP1, MTDH, MTHFR, MTMR11, MTX1, MUS81, MYADM, MYBPC2, MYCBP, MZF1, NAA25, NAA38, NAALAD2, NAGS, NARS1, NARS2, NBAS, NCF2, NCOA4, NCOA5, NCOR2,
NDRG2, NDST3, NDUFAF6, NDUFAF7, NEGR1, NEIL2, NEK4, NEK6, NELFCD, NELFE, NEO1, NEURL1, NEURL1B, NFKBIB, NFKBIL1, NFYC, NGEF, NHSL3, NIM1K, NINJ1, NIP7, NKIRAS2, NKTR, NOC2L, NOL6,
NOVA1, NPHP3, NPY, NPY5R, NR1H2, NR3C2, NR4A3, NRSN2, NT5C3B, NTM, NUDC, NUDT12, NUP107, NWD2, OCRL, ODAD3, ODF2, OLR1, ONECUT1, OPA3, OPCML, OPRD1, ORC6, OSGIN2, OVCA2,
PABPC4, PACSIN1, PAICS, PAK6, PAN3, PANX1, PAPOLA, PAPSS1, PARD6A, PARVB, PBX3, PBXIP1, PCSK1N, PCSK4, PCYT1A, PDCD6, PDCL2, PDE11A, PDS5B, PDZD8, PEG3, PELI1, PELI2, PER1, PEX14,
PFKFB2, PGS1, PHACTR3, PHC3, PHKB, PHOSPHO2, PHYHD1, PIBF1, PIGZ, PINLYP, PINX1, PITPNA, PITPNM2, PLAGL2, PLCL2, PLD3, PLEC, PLEKHA6, PLEKHB1, PLEKHB2, PLEKHS1, PLIN5, PLPBP, PLS3, PLSCR3,
PLTP, PNMA1, PNMA8A, PNP, POFUT1, POLDIP3, POLK, POLL, POLR2F, POLR2I, POLR3A, POLR3H, POLRMT, PPAN, PPAN-P2RY11, PPFIBP2, PPID, PPIL6, PPM1E, PPM1G, PPME1, PPP1R21, PPP1R3B, PPP1R7, PPP5C,
PPP6R3, PPT2, PRDX5, PRDX6, PREPL, PRIM2, PRIMA1, PRKAA1, PRKAR1A, PRKCG, PRKCH, PRKCSH, PRMT3, PRMT7, PROSER3, PRPF40B, PRR36, PRR5, PRRG4, PRRT1, PRRT1B, PSD, PSEN2, PSPC1, PTBP1,
PTGES2, PTGES3L-AARSD1, PTH2R, PTMS, PTPN1, PVRIG, QPCT, QPCTL, QSOX2, QTRT1, RAB11A, RAB28, RAB3IP, RAB40C, RAB4A, RAD50, RALGAPA1, RAP2A, RARB, RBFA, RBM24, RBPMS2, RCN2, REC114, REEP6,
REPIN1, REV3L, RFC2, RFX2, RGS7BP, RHBDD2, RHBDL3, RHPN1, RIBC2, RIC1, RIC8B, RILPL2, RIOX1, RLBP1, RLF, RMDN1, RNASE4, RND2, RNF103-CHMP3, RNF111, RNF126, RNF181, RNF2, RNF25, RNF40,
RNF6, ROPN1, ROPN1B, RPF1, RPL24, RPL32, RPL36A, RPL36AL, RPN1, RPS24, RPS6KA2, RPS6KB2, RRAD, RRP12, RSPH1, RSPH14, RSPH3, RSPH4A, RSPH9, RTL5, RTN1, RTP2, RUNDC1, RUVBL1, SALL2,
SAMD15, SAMHD1, SAMM50, SAXO2, SBK2, SBNO2, SCAMP1, SCCPDH, SCNM1, SCP2, SDC2, SDCCAG8, SDE2, SEC13, SEC14L4, SEC61A2, SEMA3D, SEMA4G, SENP6, SEPTIN8, SESN1, SEZ6, SF1, SFRP4, SFTPD,
SFXN1, SGCA, SH3GL3, SH3KBP1, SHANK3, SHLD3, SIAE, SIK2, SIK3, SIRT2, SIRT4, SIRT6, SIX1, SIX3, SIX6, SKIC2, SKP1, SKP2, SLC15A3, SLC17A5, SLC17A7, SLC17A8, SLC1A2, SLC25A25, SLC25A3,
SLC25A53, SLC2A12, SLC2A14, SLC2A3, SLC43A2, SLC44A2, SLC49A4, SLC4A8, SLC60A2, SLC6A8, SLC7A6OS, SLC8B1, SMC1B, SMCR8, SMG7, SMO, SMPD2, SNCAIP, SNIP1, SNRPD2, SNRPD3, SNTN, SNX13, SNX25, SOWAHA,
SOWAHB, SOX6, SPA17, SPATA17, SPATA18, SPATA24, SPATS2L, SPC24, SPEF2, SPIRE2, SPNS3, SPTBN1, SPTBN4, SRD5A3, SREK1, SRFBP1, SRP9, SRRD, SRSF7, SSB, SSBP2, SSH2, ST14, STAM2, STIP1,
STK10, STK11IP, STK24, STK36, STMND1, STOML2, STOX2, STPG2, STRN4, STX8, SUGP1, SWSAP1, SYBU, SYS1, SYT13, SYT4, SYT6, TAF1B, TAF3, TASP1, TAX1BP1, TBCB, TBK1, TBPL1, TCEANC2,
TCF3, TCTN3, TEKT1, TERB2, TEX26, TEX264, THBS3, THEM6, TLN2, TM9SF1, TMED10, TMED2, TMED8, TMEM132E, TMEM138, TMEM190, TMEM254, TMEM35A, TMEM50A, TMEM59, TMEM63C, TMEM64, TMEM8B, TMX1, TNKS,
TNS2, TOB1, TOLLIP, TOM1L2, TOMM20L, TOP3A, TOR1AIP1, TOR3A, TPGS1, TPM3, TPRG1L, TRAPPC10, TRAPPC13, TRAPPC6B, TRERF1, TRIM23, TRIM39, TRIR, TRIT1, TRMT112, TSC22D2, TSC22D3, TSEN2, TSGA10, TSPOAP1,
TSPYL1, TSPYL6, TTC23L, TTC24, TTC8, TTI2, TTLL4, TTLL8, TUB, TUBB4B, TUBE1, TWF1, TXNDC17, UBAC2, UBE2I, UBE2K, UBE4B, UBL3, UBXN2B, UBXN6, UNC5CL, USH2A, USP30, UTP23, UVRAG,
VANGL2, VAT1, VCAN, VPS25, VPS35, VWA5B2, WAC, WDR13, WDR17, WDR54, WDR6, WDR7, WDR72, WFDC3, WSB1, XKRX, XRCC1, YBX2, YEATS4, YLPM1, YOD1, YPEL4, YWHAE, YWHAQ, YWHAZ,
ZBTB1, ZBTB16, ZBTB18, ZBTB25, ZBTB45, ZC2HC1A, ZCCHC3, ZCCHC4, ZDHHC1, ZDHHC22, ZDHHC23, ZEB1, ZER1, ZFP36, ZFP36L2, ZMAT2, ZMYM6, ZNF180, ZNF207, ZNF287, ZNF446, ZNF654, ZNF784, ZPR1, ZSWIM1,
ZSWIM2, ZUP1
